Organism: Homo sapiens
Source: Harmonizome dataset PFOCR Pathway Figure Associations 2024
Set type: pathway
Association: protein-pathway associations extracted from figures in published literature
Measurement: association by literature curation

Genes (9):
- PGM2 (phosphoglucomutase 2)
- RPE (ribulose-5-phosphate-3-epimerase)
- GIP (gastric inhibitory polypeptide)
- C3 (complement C3)
- PGP (phosphoglycolate phosphatase)
- PGM1 (phosphoglucomutase 1)
- PGK1 (phosphoglycerate kinase 1)
- PGK2 (phosphoglycerate kinase 2)
- PEPC (peptidase C)

Gene set: PMC2832236__F5
BS and M chloroplast distribution of proteins involved in primary carbon metabolism (Pathway Figure Optical Character Recognition, )
Study: PMC2832236
Link: https://pfocr.wikipathways.org/figures/PMC2832236__F5.html
